# Bardet-Biedl syndrome 1

Organism: Danio rerio
Source: Alliance of Genome Resources disease annotations
Evidence codes: IEA electronic annotation

A Bardet-Biedl syndrome that has material basis in homozygous mutation in the BBS1 gene on chromosome 11q13.

Associated genes (3):
- arl6 (ARF like GTPase 6): implicated via orthology, IEA based on ARL6 (Hsa)
- bbs1 (Bardet-Biedl syndrome 1): implicated via orthology, IEA based on BBS1 (Hsa), Bbs1 (Mmu)
- ccdc28b (coiled-coil domain containing 28B): implicated via orthology, IEA based on CCDC28B (Hsa)

Identifier: DOID:0110123
Synonyms: Bardet-Biedl syndrome type 1; BBS1; BBS1-RELATED CILIOPATHY; BBS1-RELATED CONDITION
Parent terms: is a Bardet-Biedl syndrome
